protein deubiquitination (GO:0016579)
Drosophila melanogaster, FlyEnrichr library GO Biological Process GeneRIF Predicted zscore

Set type: genes predicted for the term from their co-expression with genes already linked to it

Genes (24):
pon, egg, Inx2, psq, Top2, Chro, CoRest, pzg, Tollo, CtBP, Cbp80, sdk, Cep135, ihog, ed, rump, wg, Mi-2, Ino80, Delta, shg, dlp, jumu, N
